Signature: Liver_Li02_36genes
Species: Homo sapiens
Database: GeneSigDB
Description: Table 5. Down-regulated genes in liver cancer patients. Shown is a subset of genes with reduced expression in liver cancer patient samples relative to a patient with a normal  healthy liver. Provided are accession numbers  gene products  the number of patients (Table 1) that showed elevated expression of each gene (up)  the number of patients (Table 1) that showed reduced expression of each gene (down)  and the average ratio of expression levels in cancerous versus normal tissue. The complete set of scanned microarray data is available electronically at: http://www.biodoor.com/
Tissue: Liver
Study organism: Human
Platform: Custom cDNA Array
Source paper: PMID 12136251, table51

Genes (32):
- ARHGDIB (Rho GDP dissociation inhibitor beta)
- CD36 (CD36 molecule (CD36 blood group))
- COTL1 (coactosin like F-actin binding protein 1)
- CXCL14 (C-X-C motif chemokine ligand 14)
- DAXX (death domain associated protein)
- DUSP5 (dual specificity phosphatase 5)
- DUSP6 (dual specificity phosphatase 6)
- EPB41L3 (erythrocyte membrane protein band 4.1 like 3)
- FCGR2B (Fc gamma receptor IIb)
- FCGR3A (Fc gamma receptor IIIa)
- FYN (FYN proto-oncogene, Src family tyrosine kinase)
- HBA1 (hemoglobin subunit alpha 1)
- HBB (hemoglobin subunit beta)
- HCLS1 (hematopoietic cell-specific Lyn substrate 1)
- HLA-A (major histocompatibility complex, class I, A)
- IFI16 (interferon gamma inducible protein 16)
- IGLL1 (immunoglobulin lambda like polypeptide 1)
- IL10RA (interleukin 10 receptor subunit alpha)
- LITAF (lipopolysaccharide induced TNF factor)
- MX1 (MX dynamin like GTPase 1)
- PSME1 (proteasome activator subunit 1)
- PTN (pleiotrophin)
- PTPN21 (protein tyrosine phosphatase non-receptor type 21)
- RGL1 (ral guanine nucleotide dissociation stimulator like 1)
- RGS2 (regulator of G protein signaling 2)
- SLA (Src like adaptor)
- SMARCE1 (SWI/SNF related BAF chromatin remodeling complex subunit E1)
- TAC1 (tachykinin precursor 1)
- TIMP3 (TIMP metallopeptidase inhibitor 3)
- TMSB4Y (thymosin beta 4 Y-linked)
- VIM (vimentin)
- WARS1 (tryptophanyl-tRNA synthetase 1)
